# Hydrogen Peroxide Metabolic Process (GO:0042743)

Organism: Homo sapiens
Source: Enrichr library GO Biological Process 2026
Set type: genes annotated to a Gene Ontology biological process
Resource: http://www.geneontology.org/

Genes (24):
- ACOX1 (acyl-CoA oxidase 1)
- APOA4 (apolipoprotein A4)
- CAT (catalase)
- CYBA (cytochrome b-245 alpha chain)
- DUOX1 (dual oxidase 1)
- DUOX2 (dual oxidase 2)
- DUOXA1 (dual oxidase maturation factor 1)
- DUOXA2 (dual oxidase maturation factor 2)
- GPX1 (glutathione peroxidase 1)
- GPX3 (glutathione peroxidase 3)
- HBA1 (hemoglobin subunit alpha 1)
- HBB (hemoglobin subunit beta)
- MAOB (monoamine oxidase B)
- MPO (myeloperoxidase)
- NOX1 (NADPH oxidase 1)
- PARK7 (Parkinsonism associated deglycase)
- PRDX1 (peroxiredoxin 1)
- PRDX2 (peroxiredoxin 2)
- PRDX3 (peroxiredoxin 3)
- PRDX4 (peroxiredoxin 4)
- PRDX5 (peroxiredoxin 5)
- PXDN (peroxidasin)
- PXDNL (peroxidasin like)
- SOD1 (superoxide dismutase 1)
